Organism: Caenorhabditis elegans
Source: WormBase anatomy annotations

Genes expressed here (3):
- hcp-3 (Histone H3-like centromeric protein hcp-3): uncertain, WBPaper00005281
- pal-1 (Homeobox protein pal-1): WBPaper00004499
- egl-5 (Homeobox protein egl-5): WBPaper00040986

Structure: Cppppp
embryonic cell
Identifier: WBbt:0006326
Parent terms: is a embryonic cell
